Organism: Mus musculus
Source: RegNetwork

Targets (156):
Nrxn3, Dynlt1b, Smyd4, Gkn1, Cfap58, Rnf135, Col6a4, Krtap6-1, Cntn1, Uap1, Cxcl5, Sycp3, Dcx, Fstl5, Sorbs2, Atp2a2, Bcl11a, Wfdc6b, Barhl2, Rnf111, Idh3b, Colgalt1, Nrcam, Tcerg1, Calm3,
Mindy3, Stard10, Kcna2, Nlrp4c, Rap1gds1, Ubqln1, Mapre3, Paqr7, Coq10b, Setx, Sp100, Phlpp1, Fbrs, Atg4a, Cnnm4, Rsph3a, Ccdc85a, 1110004F10Rik, Pard3, Nudt16l1, Nsfl1c, Usp1, Rnf34, Slc25a17, Asph,
Ppp2r5c, Vps35, Dcn, Ttpal, Itga9, Lmod1, Rab30, Phf1, Rimbp2, Cpa4, Tmem134, Senp7, Tcea1, St7, Atp6v0d1, Acp7, Etv1, Ank2, BC057079, Scn10a, Jph3, Kcnj4, Nkain3, Papola, Pclo,
Tbl1xr1, Wwp1, Fate1, Crem, Sulf1, Ltn1, Tob1, Fgf1, Tfpi2, Sema3f, Grb14, Cbx1, Igsf5, St7l, Btf3, Zdhhc6, Lrig3, Tspan8, Anks6, Creb5, Wfdc6a, Med8, Aqr, Sys1, Itga7,
Trpc3, Lgals8, Sema6d, Fbxo9, Syt1, Srsf1, Ascc1, Erlin2, Speer4d, Sptlc3, Rsph3b, Mrps33, Commd8, Ireb2, Fabp5, Eva1a, Ppp2ca, Ntf3, Dcun1d4, Ccdc80, Tmem44, Trpc7, Dsc1, Psat1, Fam184a,
Fancd2, Poglut2, Scarb2, Dhx36, Paip2, Vps13a, Prr15, Scn11a, Dtna, Actb, Klf7, Ankrd37, Map3k1, Rbm19, Mat2b, Ctps1, Dchs1, Kalrn, Lclat1, Chn1, Zbed3, Bicd2, Slc37a2, Rlf, Mcfd2,
Galnt14, Slc35a2, Syn2, Lrif1, Bmerb1, Eif2b2

Regulator: mmu-miR-707 (microRNA 707)
